Organism: Homo sapiens
Source: SignatureDB (Staudt laboratory)

Genes (37):
- ANKRD13A
- ASB13
- BCL6
- BPNT1
- DNAJC10
- FGD6
- LINC00487
- HMGN1
- ITPKB
- KATNAL1
- KLHL5
- LMO2
- LOC440864
- IRAG2
- MARCKSL1
- MME
- MYBL1
- NEK6
- PAG1
- PDK3
- PLEKHF2
- PTK2
- RAPGEF5
- SNX29P2
- S1PR2
- SEL1L3
- SERPINA9
- SSBP2
- STAP1
- STK17A
- SWAP70
- TMEM123
- TTC9
- VEZT
- VGLL4
- VNN2
- ZNF608

Set: GERMINAL CENTER B CELL DLBCL SURVIVAL PREDICTOR
